ALPK3 (Homo sapiens): relations recorded in curated interaction databases

ALPK3 interacts with H1-0 (IntAct/BioGRID) [PMID 30021884]; HMGN2 (IntAct/BioGRID) [PMID 30021884]; HNRNPA1 (IntAct/BioGRID) [PMID 30021884]; MYC (IntAct) [PMID 21150319]; PSMD1 (IntAct/BioGRID) [PMID 30021884]; RPS11 (IntAct/BioGRID) [PMID 30021884]; SRPRB (IntAct/BioGRID) [PMID 30021884].